Organism: Homo sapiens
Source: Alliance of Genome Resources disease annotations
Evidence codes: IAGP association of genotype and phenotype

Associated genes (1):
- PRRT2 (proline rich transmembrane protein 2): implicated, IAGP

Disease: benign familial infantile seizures 2
A benign familial infantile epilepsy that is characterized by afebrile partial complex or generalized tonic-clonic seizures occurring between 3 and 12 months of age with a good response to medication and no neurologic sequelae and that has material basis in mutation in the PRRT2 gene on chromosome 16p11.
Identifier: DOID:0081115
Synonyms: Benign Familial Infantile Convulsions 2; BFIC2; BFIS2
Parent terms: is a autosomal dominant disease; is a benign familial infantile epilepsy
